GO term: DNA replication preinitiation complex
Species: Rattus norvegicus
Database: Gene Ontology annotations
Description: A protein-DNA complex assembled at eukaryotic DNA replication origins immediately prior to the initiation of DNA replication. The preinitiation complex is formed by the assembly of additional proteins onto an existing prereplicative complex. In budding yeast, the additional proteins might include Cdc45p, Sld2p, Sld3p, Dpb11p, DNA polymerases, and others; in fission yeast the GINS complex is present.
Identifier: GO:0031261
Synonyms: pre-IC
Parent terms: is a protein-DNA complex; is a nuclear protein-containing complex; part of nucleoplasm
Child terms with annotated genes: GINS complex (5); CMG complex (11)
Aspect: cellular component
Evidence codes: IBA biological aspect of ancestor

Genes annotated directly (1):
- Orc3 (origin recognition complex, subunit 3): part of, IBA

Further genes annotated to more specific terms (12):
Slc5a8, Mcm7, Cdc45, Mcm5, Gins3, Mcm3, Gins1, Gins2, Mcm6, Mcm4, Mcm2, Gins4
